# positive regulation of synaptic growth at neuromuscular junction (GO:0045887)

Organism: Caenorhabditis elegans
Source: WormEnrichr library GO Biological Process 2018
Set type: genes annotated to a Gene Ontology biological process

Genes (9):
aex-5, daf-16, unc-104, daf-2, bli-4, kpc-1, fsn-1, egl-3, egl-21
